Organism: Schizosaccharomyces pombe
Source: PomBase single-locus phenotype annotations

Genes whose perturbation gives this phenotype (4):
- psu1 (beta-glucosidase Psu1): psu1delta (deletion, microscopy) PMID:10462482
- cdc17 (ATP-dependent DNA replication ligase Cdc17): cdc17-Ndelta19 (partial_amino_acid_deletion, Not assayed or wild type, cell growth assay) PMID:14752051
- mal2 (kinetochore protein mal2): mal2delta (deletion, cell growth assay) PMID:8887647
- sec13 (GATOR2-SEACAT complex/COPII-coated vesicle component/nuclear pore outer ring WD repeat protein Sec13): sec13delta (deletion, microscopy) PMID:11821054

Further genes annotated to more specific terms (1):
ssn6

Phenotype: inviable after spore germination, multiple cell divisions, swollen cell
A phenotype in which a spore germinates to produce a cell that has a greater length, diameter, and volume than normal, and undergoes two or more rounds of cell division and then dies. The ratio between cell length and diameter remains normal.
Identifier: FYPO:0002490
Synonyms: inviable after spore germination, multiple cell divisions, increased cell volume; inviable following spore germination, multiple cell divisions, swollen cell; inviable germinated spore, multiple cell divisions, swollen cell; lethal after spore germination, multiple cell divisions, swollen cell
Parent terms: is a inviable after spore germination, multiple cell divisions, abnormal morphology
Child terms with annotated genes: inviable after spore germination, multiple cell divisions, swollen, elongated cell (1)
